# retinal pigment epithelium development

Organism: Mus musculus
Source: Gene Ontology annotations
Aspect: biological process
Evidence codes: IBA biological aspect of ancestor; IEA electronic annotation; IGI genetic interaction; IMP mutant phenotype; ISO sequence orthology; ISS sequence or structural similarity

The progression of the retinal pigment epithelium over time, from its initial formation to the mature structure. The retinal pigment epithelium is the melanin-containing layer of cells between the retina and the choroid that absorbs scattered and reflected light and removes waste products produced by the photoreceptor cells.

Genes annotated directly (13):
- Cldn3 (claudin 3): involved in, IEA; ISO
- Slc38a8 (solute carrier family 38, member 8): acts upstream of or within, IMP PMID:37862028
- Ihh (Indian hedgehog): acts upstream of or within, IMP PMID:18582859
- Rarg (retinoic acid receptor, gamma): acts upstream of or within, IGI with Rarb (results in development of pigmented retinal epithelium) PMID:8681798
- Tmem135 (transmembrane protein 135): acts upstream of or within, IMP PMID:33064130
- Pax2 (paired box 2): involved in, IMP PMID:8951055
- Cldn19 (claudin 19): involved in, IMP PMID:30937396; IBA; IEA; ISO
- Cfh (complement component factor h): acts upstream of or within, IMP PMID:23844226; IMP PMID:25991857
- Rarb (retinoic acid receptor, beta): acts upstream of or within, IGI with Rarg (results in development of pigmented retinal epithelium) PMID:8681798
- Ndp (Norrie disease (pseudoglioma) (human)): acts upstream of or within, IMP PMID:9071226
- Mfsd2a (MFSD2 lysolipid transporter A, lysophospholipid): acts upstream of or within, IMP (part of retina morphogenesis in camera-type eye; occurs in camera-type eye) PMID:27008858
- Tbc1d32 (TBC1 domain family, member 32): acts upstream of or within, IMP PMID:20159594 | involved in, ISS; IEA; ISO
- Med1 (mediator complex subunit 1): involved in, IMP PMID:11724781

Identifier: GO:0003406
Parent terms: is a epithelium development; part of retina development in camera-type eye
